# HP_MENINGITIS

Organism: Homo sapiens
Source: MSigDB 2026.2.Hs, Human Phenotype Ontology

Meningitis. Inflammation of the meninges. [https://orcid.org/0000-0002-0736-9199]

Members (88):
- ARPC1B (actin related protein 2/3 complex subunit 1B)
- BCL2 (BCL2 apoptosis regulator)
- BCL6 (BCL6 transcription repressor)
- BLNK (B cell linker)
- BTK (Bruton tyrosine kinase)
- C1QC (complement C1q C chain)
- C4A (complement C4A (Chido/Rodgers blood group))
- C8A (complement C8 alpha chain)
- C8B (complement C8 beta chain)
- CARD9 (caspase recruitment domain family member 9)
- CCR1 (C-C motif chemokine receptor 1)
- CD19 (CD19 molecule)
- CD27 (CD27 molecule)
- CD40LG (CD40 ligand)
- CD79A (CD79a molecule)
- CD79B (CD79b molecule)
- CFB (complement factor B)
- CIITA (class II major histocompatibility complex transactivator)
- COPZ1 (coat protein complex I subunit zeta 1)
- CR2 (complement C3d receptor 2)
- CTLA4 (cytotoxic T-lymphocyte associated protein 4)
- CXCR4 (C-X-C motif chemokine receptor 4)
- CYBA (cytochrome b-245 alpha chain)
- CYBB (cytochrome b-245 beta chain)
- CYBC1 (cytochrome b-245 chaperone 1)
- DCLRE1C (DNA cross-link repair 1C)
- DNASE1L3 (deoxyribonuclease 1L3)
- ERAP1 (endoplasmic reticulum aminopeptidase 1)
- FAS (Fas cell surface death receptor)
- FCGR3B (Fc gamma receptor IIIb)
- FDXR (ferredoxin reductase)
- FOXN1 (forkhead box N1)
- FOXP3 (forkhead box P3)
- HLA-B (major histocompatibility complex, class I, B)
- HLA-DPA1 (major histocompatibility complex, class II, DP alpha 1)
- HLA-DPB1 (major histocompatibility complex, class II, DP beta 1)
- HLA-DRB1 (major histocompatibility complex, class II, DR beta 1)
- ICOS (inducible T cell costimulator)
- IFNGR1 (interferon gamma receptor 1)
- IGHM (immunoglobulin heavy constant mu)
- IGLL1 (immunoglobulin lambda like polypeptide 1)
- IKBKG (inhibitor of nuclear factor kappa B kinase regulatory subunit gamma)
- IL10 (interleukin 10)
- IL12A (interleukin 12A)
- IL12A-AS1 (IL12A antisense RNA 1)
- IL23R (interleukin 23 receptor)
- IL2RG (interleukin 2 receptor subunit gamma)
- IL7 (interleukin 7)
- IRAK4 (interleukin 1 receptor associated kinase 4)
- ITPR3 (inositol 1,4,5-trisphosphate receptor type 3)
- JAK3 (Janus kinase 3)
- KLRC4 (killer cell lectin like receptor C4)
- LRRC8A (leucine rich repeat containing 8 VRAC subunit A)
- MEFV (MEFV innate immunity regulator, pyrin)
- MNX1 (motor neuron and pancreas homeobox 1)
- MRTFA (myocardin related transcription factor A)
- NCF1 (neutrophil cytosolic factor 1)
- NCF2 (neutrophil cytosolic factor 2)
- NCF4 (neutrophil cytosolic factor 4)
- NDE1 (nudE neurodevelopment protein 1)
- NLRC4 (NLR family CARD domain containing 4)
- NLRP3 (NLR family pyrin domain containing 3)
- NOTCH3 (notch receptor 3)
- P4HA2 (prolyl 4-hydroxylase subunit alpha 2)
- PIK3CD (phosphatidylinositol-4,5-bisphosphate 3-kinase catalytic subunit delta)
- PIK3R1 (phosphoinositide-3-kinase regulatory subunit 1)
- PRF1 (perforin 1)
- PRTN3 (proteinase 3)
- PTPN22 (protein tyrosine phosphatase non-receptor type 22)
- RAG1 (recombination activating 1)
- RAG2 (recombination activating 2)
- SH2D1A (SH2 domain containing 1A)
- SLC35C1 (solute carrier family 35 member C1)
- SPI1 (Spi-1 proto-oncogene)
- SPINK5 (serine peptidase inhibitor Kazal type 5)
- STAT4 (signal transducer and activator of transcription 4)
- TBK1 (TANK binding kinase 1)
- TCF3 (transcription factor 3)
- TFRC (transferrin receptor)
- TLR3 (toll like receptor 3)
- TLR4 (toll like receptor 4)
- TNFRSF13B (TNF receptor superfamily member 13B)
- TNFRSF13C (TNF receptor superfamily member 13C)
- TOP2B (DNA topoisomerase II beta)
- UBAC2 (UBA domain containing 2)
- VANGL1 (VANGL planar cell polarity protein 1)
- WAS (WASP actin nucleation promoting factor)
- XIAP (X-linked inhibitor of apoptosis)

Exact source: HP:0001287
